Organism: Homo sapiens
Source: DisGeNET, all sources
Class: Disease or Syndrome

Score 0.3 or more (6):
NTRK1, ATL1, NGF, DNMT1, SCN9A, RETREG1

Score 0.1 to 0.3 (4):
- CCT4 (chaperonin containing TCP1 subunit 4)
- SCN11A (sodium voltage-gated channel alpha subunit 11)
- BACE1 (beta-secretase 1)
- MIR15B (microRNA 15b)

Score below 0.1, mostly text-mined (9):
SPTLC1, ATL3, SPTLC2, CCT5, WNK1, KIF1A, FLVCR2, NINJ1, RAB7A

Disease: Sensory Neuropathy, Hereditary
UMLS: C0699739
